Organism: Homo sapiens
Source: Enrichr library lncHUB lncRNA Co-Expression
Set type: genes whose expression correlates most with the named gene across public RNA-seq samples
Resource: https://amp.pharm.mssm.edu/lnchub/

Genes (100):
ABCC3, ACTL8, ACTR3, ADAM8, ADK, AIM2, ANKRD13C, ANP32E, APOBEC3D, BCL9L, C1orf116, CASP4, CCL22, CD79B, CD80, CD83, CD86, CDKL2, CFLAR, CGN, CRLF3, CXCR5, CXCR6, CYRIB, DCBLD1,
DDX18, FAM3C, FGD6, GCA, GLB1L3, GLCCI1, GPR171, HAUS4, HLA-B, ICAM1, ICAM4, ICOS, IFI30, IFI44, IFIH1, IFNAR2, IL15RA, IL21R, IL27RA, IL2RA, IL31RA, IL4, IL40, KCNS3, KPNA7,
KRTAP19-8, LIMK1, LPCAT1, LTA, LTA4H, LYN, MILR1, MMP28, MROH6, MX2, MYO19, MYOF, NPLOC4, NUP210L, OR4C6, PARP12, PARP14, PCED1B, PIP5KL1, PSMB9, RHBDF2, SAMSN1, SHISA3, SLAMF8, SLC1A7,
SLC39A4, SMURF1, SP110, SPATC1, SPMAP2L, STAT1, STAT2, TAC4, TAP1, TAP2, TBXT, TIGIT, TLR2, TMEM156, TNFRSF17, TRAM1, TRIM34, TRIM42, VAV1, VGLL2, VHLL, XAGE1A, XAGE1B, XKRX, ZDHHC18

Gene list: SAMSN1-AS1
